Organism: Caenorhabditis elegans
Source: WormEnrichr library GO Biological Process AutoRIF
Set type: genes linked to the term through PubMed papers that mention both

Genes (23):
- par-5 (14-3-3 domain-containing protein;14-3-3-like protein 1)
- skn-1 (BZIP domain-containing protein;Protein skinhead-1)
- ncr-1 (NPC intracellular cholesterol transporter 1 homolog 1)
- pmt-2 (Phosphoethanolamine N-methyltransferase 2)
- rict-1 (RICTOR_N domain-containing protein;Rapamycin-insensitive companion of mTOR domain-containing protein)
- daf-2 (Insulin-like receptor subunit beta;Protein kinase domain-containing protein;receptor protein-tyrosine kinase)
- eef-1A.2 (Elongation factor 1-alpha)
- rplp-0 (Large ribosomal subunit protein uL10)
- nex-1 (Annexin)
- acdh-1 (Short/branched chain specific acyl-CoA dehydrogenase, mitochondrial)
- lec-5 (Galectin)
- sams-1 (putative S-adenosylmethionine synthase 1)
- adk-1 (Adenosine kinase)
- aak-1 (5'-AMP-activated protein kinase catalytic subunit alpha-1)
- osm-9 (Ion transport domain-containing protein)
- mrpl-36 (Ribosomal protein)
- lec-1 (32 kDa beta-galactoside-binding lectin;Galectin)
- atgl-1 (PNPLA domain-containing protein;Patatin-like phospholipase domain-containing protein atgl-1)
- daf-16 (Forkhead box protein O)
- daf-7 (Dauer larva development regulatory growth factor daf-7)
- nck-1 (NCK (Non-Catalytic region of tyrosine Kinase) adaptor protein family)
- aak-2 (5'-AMP-activated protein kinase catalytic subunit alpha-2)
- nhr-49 (NR LBD domain-containing protein;Nuclear hormone receptor family member nhr-49)

Gene set: lipid phosphorylation (GO:0046834)
